XPA (XPA, DNA damage recognition and repair factor)
Homo sapiens, ChEA3 tissue library, brain

Content: genes co-expressed with the factor in samples of this tissue

Co-expressed genes (300):
RP5-994D16.11, RP11-38O23.4, CFAP251, SLC2A4, NACA4P, FADS3, RP11-290O12.1, RPLP0P2, NPM1P40, SHOX, MACC1, ANKRD19P, LIPH, MSR1, RP11-621K7.1, RP11-36C20.1, ATP5F1E, RPL36, TMA7, ATP5MG, RPL11, PYDC2, GBP1P1, RPS21, RPL38,
RNF122, RP1-188K17.2, CTD-2535P7.2, CTB-63M22.1, RP11-32A1.2, PDCD5, ZNF90, RP11-314A20.1, AC018738.2, POLR2L, HINT1, ANP32B, SNRPD1, SPTLC1P2, RP11-359P18.2, RPL13, RP11-691N7.6, RPL17-C18orf32, OR13C8, GATC, NDUFS6, RP11-438N5.4, RPL12, RPS12, EIF5AL1,
LRRC75A, RPL22, RPS28, RP11-864N7.2, MTATP6P29, RBMY2YP, UBE2V1P10, FAM110A, AC087499.9, SNRPF, RP11-1081K18.1, RP11-407A16.8, RP11-180I4.1, RPS12P5, NDUFC2-KCTD14, SLC60A2P1, RP13-526J3.1, DUXAP11, RP4-593A12.1, RAB9AP2, CST12P, RP11-745K9.2, PIGPP2, RP11-151M7.1, RP11-782E2.2,
RPS7, OR2W4P, ATP5F1AP2, MTCO2P32, ZNF688, RP11-814M22.2, MRPL42P6, RP11-157B13.1, RP11-157B13.14, RNF7, CHCHD4P2, TXNDC17, COX5A, RP11-452G18.2, TRAV7, RP11-573M3.4, USP9YP18, AGPAT5P1, OR4S2, MTND3P4, RP11-762J3.1, AC010970.2, SLC4A1, OR9Q2, CTD-2230M5.1,
TRBV17, RP6-166C19.14, RPL36AL, CTD-2320J21.1, RPL23, RP11-629O1.4, RP11-12D5.4, MRPS18BP1, SCYL3, RBMY2JP, RP11-1281K21.10, NDUFAF8, RP11-678B3.1, RP11-1277H1.3, AC006386.1, AC012005.1, TRAJ36, RP11-359H3.4, RP3-491M17.1, AC087651.2, RP11-657G5.2, IGHV3OR16-15, OR51F3P, RP11-515C16.7, RP11-157B13.13,
RP11-157B13.3, RP11-341A22.1, AC123900.2, RP11-593P24.4, TOMM22P6, RPL35, RP11-536P16.8, POTEB2, RP1-225L15.1, RPS19P6, TRBV23-1, RP5-837O21.8, CUX2P1, ZNF428, OR4K15, CTD-2248H3.1, AL133475.1, RP11-767C6.1, CRIPTOP1, PPATP2, DUX4L31, MCMDC2, OR4A50P, RP11-715F10.6, SULT1C2P2,
CTC-258N23.3, MTND1P4, AC007136.1, RBMY2XP, ENY2, IGHVII-31-1, RP11-89M20.1, AC079834.1, RBMY2OP, IGKV2-19, TIMM8B, IGKV3OR2-5, IGHV3-57, RP11-339A11.3, CLUHP1, AC023274.4, RP11-876F14.2, CTC-788C1.2, TRBV14, GNG5P5, RP11-113D19.9, CYCSP26, MTND3P12, RP11-191A15.2, AC010468.3,
AC013286.1, RP11-164O23.5, RP11-89A16.1, RARRES2P9, CTD-2272G21.1, BNIP3P7, MTCO1P35, TRAJ14, RP11-111N20.4, MTND3P9, CTB-55P19.1, RPEP5, RP11-817O13.1, AC004386.3, RP11-129I12.3, RP11-539D10.1, RP13-644M16.3, RP11-361F19.1, RP11-169E6.3, SOD1P1, RP11-380I20.2, RP11-341G2.3, TRMT112P2, RP11-379J13.1, RP11-586K12.5,
RP11-632K21.6, MRPL57, UBE2V1P7, RP11-354B3.1, RP11-75N20.2, RP11-598G2.1, OR9G2P, RP11-983G14.5, NDUFB4P7, LSM1P2, RP11-191A15.1, CTC-550B14.10, OR2AM1P, LRRC34P2, VN1R64P, RPL12P46, TRBV12-1, RPS13, OR4C9P, TAF9P1, TAF9P2, PNPLA4P1, RP11-593F5.1, ARL2BPP8, CDY5P,
CDY9P, IGLV3-2, SEPTIN14P17, HMGN1P32, OR4L1, RP11-15J23.1, RP11-453D16.1, AC127391.3, RP11-10A14.8, OFD1P13Y, IGHV3-16, RP11-510D21.2, COX6B1P6, TEX13A, RP4-608O15.4, RPL31P9, AC009892.2, OR5BN2P, CTD-2200P10.3, MREGP1, IGHVII-74-1, CDY14P, CDY23P, RP11-359P14.3, RP11-12N13.2,
RP1-172I22.1, DEFB107A, RP11-626K17.2, RPL22P5, AC007115.3, HMGN1P6, RP11-536C10.2, AC090955.5, RP11-21I4.4, RP11-471G13.5, RP11-536C10.22, RP11-359P18.6, ABC12-47043100G14.2, COX7C, RPS27AP14, RPL12P38, LA16C-60G3.5, PDCL2P1, RPS17P15, KRT19P6, RP11-170L9.1, RP11-738O11.12, CHCHD2P4, MRPS21P2, NDUFB9P3,
ZNF736P3Y, RP11-200A13.3, DEFB106A, AC010086.1, RPS29P13, GRAMD4P1, IGKV2D-23, MED14P1, RP11-429O2.1, TRAJ20, RP11-414H17.2, RP11-696N14.3, ELOCP14, ELOCP7, RP11-284H12.1, LARP7P1, OR10J7P, RP5-859I17.2, RP11-701P16.3, RP11-483E23.10, RP11-432L12.1, OR10AK1P, RP11-554L12.3, RP11-463J7.3, RP11-2P2.1
